GO term: fructose biosynthetic process
Species: Candida albicans SC5314
Database: Gene Ontology annotations
Description: The chemical reactions and pathways resulting in the formation of fructose, the ketohexose arabino-2-hexulose.
Identifier: GO:0046370
Synonyms: fructose anabolism; fructose biosynthesis; fructose formation; fructose synthesis
Parent terms: is a fructose metabolic process; is a hexose biosynthetic process
Aspect: biological process
Evidence codes: IBA biological aspect of ancestor

Genes annotated directly (1):
- XYL2 (L-iditol 2-dehydrogenase): involved in, IBA
